Disease: pyruvate dehydrogenase E2 deficiency
Species: Homo sapiens
Database: GenCC gene-disease validity submissions
Identifier: MONDO:0009502

Genes (1):
- DLAT (dihydrolipoamide S-acetyltransferase): moderate (autosomal recessive, Ambry Genetics); strong (autosomal recessive, Genomics England PanelApp); strong (autosomal recessive, Labcorp Genetics (formerly Invitae)) PMID:16049940 PMID:20022530; supportive (autosomal recessive, Orphanet) PMID:16049940; 2 more
